Organism: Xenopus tropicalis
Source: Gene Ontology annotations
Aspect: molecular function
Evidence codes: IBA biological aspect of ancestor

Genes annotated directly (1):
- il2rb (interleukin 2 receptor subunit beta): enables, IBA

GO term: interleukin-2 binding
Binding to interleukin-2.
Identifier: GO:0019976
Synonyms: IL-2 binding
Parent terms: is a growth factor binding; is a cytokine binding
